Organism: Homo sapiens
Source: miEAA, MNDR precursor

microRNAs (415):
hsa-mir-596 hsa-mir-22 hsa-mir-34a hsa-mir-508 hsa-mir-142 hsa-mir-1297 hsa-mir-507 hsa-mir-103a-2 hsa-mir-21 hsa-mir-638 hsa-mir-140 hsa-mir-328 hsa-mir-1246 hsa-mir-26b hsa-mir-132 hsa-mir-612 hsa-mir-95 hsa-mir-1229 hsa-mir-657 hsa-mir-432 hsa-mir-520a hsa-mir-611 hsa-mir-564 hsa-mir-506 hsa-mir-548c
hsa-mir-19a hsa-mir-302a hsa-mir-33b hsa-mir-23b hsa-mir-96 hsa-mir-601 hsa-mir-590 hsa-mir-1271 hsa-mir-17 hsa-mir-758 hsa-mir-610 hsa-mir-32 hsa-mir-33a hsa-mir-10b hsa-mir-629 hsa-mir-661 hsa-mir-1469 hsa-mir-600 hsa-mir-1228 hsa-mir-652 hsa-mir-640 hsa-mir-378i hsa-mir-650 hsa-mir-663a hsa-mir-544a
hsa-mir-216a hsa-mir-520e hsa-mir-493 hsa-mir-23a hsa-mir-103a-1 hsa-mir-1303 hsa-mir-449c hsa-mir-346 hsa-mir-646 hsa-mir-223 hsa-mir-503 hsa-mir-379 hsa-mir-624 hsa-mir-337 hsa-mir-302f hsa-mir-375 hsa-mir-135b hsa-mir-1293 hsa-mir-765 hsa-mir-520c hsa-mir-504 hsa-mir-206 hsa-mir-525 hsa-mir-122 hsa-mir-130b
hsa-mir-3186 hsa-mir-137 hsa-mir-182 hsa-mir-367 hsa-mir-148b hsa-mir-216b hsa-mir-30d hsa-mir-1301 hsa-mir-193a hsa-mir-487b hsa-mir-1231 hsa-mir-143 hsa-mir-615 hsa-mir-199b hsa-mir-3148 hsa-mir-592 hsa-mir-24-1 hsa-mir-569 hsa-mir-365a hsa-mir-338 hsa-mir-589 hsa-mir-1227 hsa-mir-195 hsa-mir-301b hsa-mir-215
hsa-mir-151b hsa-mir-98 hsa-mir-449a hsa-mir-552 hsa-mir-1245a hsa-mir-378g hsa-mir-146a hsa-mir-519b hsa-mir-1224 hsa-mir-302d hsa-mir-1234 hsa-mir-2355 hsa-mir-605 hsa-mir-147a hsa-mir-184 hsa-mir-593 hsa-mir-148a hsa-mir-495 hsa-mir-873 hsa-mir-185 hsa-mir-484 hsa-mir-210 hsa-mir-134 hsa-mir-1287 hsa-mir-190a
hsa-mir-421 hsa-mir-4257 hsa-mir-517c hsa-mir-28 hsa-mir-149 hsa-mir-501 hsa-mir-340 hsa-mir-93 hsa-mir-668 hsa-mir-621 hsa-mir-410 hsa-mir-933 hsa-mir-155 hsa-mir-614 hsa-mir-31 hsa-mir-608 hsa-mir-378b hsa-mir-591 hsa-mir-204 hsa-mir-224 hsa-mir-376b hsa-mir-197 hsa-mir-539 hsa-mir-221 hsa-mir-500b
hsa-mir-154 hsa-mir-454 hsa-mir-944 hsa-mir-1207 hsa-mir-544b hsa-mir-339 hsa-mir-499a hsa-mir-636 hsa-mir-708 hsa-mir-106a hsa-mir-411 hsa-mir-1471 hsa-mir-190b hsa-mir-627 hsa-mir-15a hsa-mir-200a hsa-mir-545 hsa-mir-1260a hsa-mir-1256 hsa-mir-27b hsa-mir-188 hsa-mir-126 hsa-mir-191 hsa-let-7d hsa-mir-571
hsa-mir-374b hsa-mir-4306 hsa-mir-1247 hsa-mir-572 hsa-mir-942 hsa-mir-1258 hsa-mir-200b hsa-mir-372 hsa-let-7g hsa-mir-296 hsa-mir-193b hsa-mir-345 hsa-mir-1275 hsa-mir-325 hsa-mir-409 hsa-mir-2861 hsa-mir-200c hsa-mir-520h hsa-mir-603 hsa-mir-3151 hsa-mir-424 hsa-mir-320e hsa-mir-30e hsa-mir-30b hsa-mir-760
hsa-mir-518b hsa-mir-561 hsa-mir-718 hsa-mir-181a-2 hsa-mir-433 hsa-mir-498 hsa-mir-30a hsa-mir-378c hsa-mir-744 hsa-mir-18b hsa-mir-217 hsa-mir-497 hsa-mir-371a hsa-mir-1915 hsa-mir-299 hsa-mir-187 hsa-mir-376a-1 hsa-mir-144 hsa-mir-518f hsa-mir-370 hsa-mir-448 hsa-mir-211 hsa-mir-150 hsa-mir-635 hsa-mir-769
hsa-mir-642b hsa-mir-520b hsa-mir-18a hsa-mir-127 hsa-mir-518c hsa-mir-382 hsa-mir-422a hsa-mir-29a hsa-mir-1273c hsa-mir-365b hsa-mir-423 hsa-mir-298 hsa-mir-567 hsa-mir-302b hsa-mir-660 hsa-mir-106b hsa-mir-378a hsa-mir-577 hsa-mir-628 hsa-mir-499b hsa-mir-1245b hsa-mir-494 hsa-mir-302e hsa-mir-583 hsa-mir-490
hsa-mir-491 hsa-mir-323a hsa-mir-570 hsa-mir-935 hsa-mir-523 hsa-mir-1266 hsa-mir-632 hsa-mir-324 hsa-mir-485 hsa-mir-625 hsa-mir-152 hsa-mir-599 hsa-mir-1180 hsa-mir-654 hsa-mir-633 hsa-mir-183 hsa-mir-139 hsa-mir-369 hsa-mir-575 hsa-mir-202 hsa-mir-301a hsa-mir-1183 hsa-mir-381 hsa-mir-1202 hsa-mir-874
hsa-mir-1249 hsa-mir-517a hsa-mir-192 hsa-mir-1323 hsa-mir-519e hsa-mir-519d hsa-mir-24-2 hsa-mir-602 hsa-mir-510 hsa-mir-302c hsa-mir-711 hsa-mir-1827 hsa-mir-637 hsa-mir-922 hsa-mir-449b hsa-mir-520d hsa-mir-551a hsa-mir-214 hsa-mir-500a hsa-mir-330 hsa-mir-766 hsa-mir-196b hsa-mir-452 hsa-mir-513c hsa-mir-374a
hsa-mir-675 hsa-mir-181c hsa-mir-429 hsa-mir-532 hsa-mir-655 hsa-mir-582 hsa-mir-641 hsa-mir-622 hsa-mir-642a hsa-mir-767 hsa-mir-526b hsa-mir-557 hsa-mir-362 hsa-mir-492 hsa-mir-3196 hsa-mir-384 hsa-mir-222 hsa-mir-524 hsa-mir-502 hsa-mir-511 hsa-mir-208a hsa-mir-373 hsa-mir-671 hsa-mir-326 hsa-mir-376c
hsa-mir-361 hsa-mir-617 hsa-mir-34c hsa-mir-331 hsa-mir-320a hsa-mir-342 hsa-mir-212 hsa-mir-377 hsa-mir-663b hsa-let-7i hsa-mir-1299 hsa-mir-100 hsa-mir-2110 hsa-mir-451b hsa-mir-630 hsa-mir-505 hsa-mir-595 hsa-mir-648 hsa-mir-938 hsa-mir-1286 hsa-mir-20b hsa-mir-3163 hsa-mir-455 hsa-mir-520f hsa-mir-378e
hsa-mir-92b hsa-mir-186 hsa-mir-20a hsa-mir-451a hsa-mir-15b hsa-mir-3940 hsa-mir-1179 hsa-mir-548b hsa-mir-146b hsa-mir-513b hsa-mir-297 hsa-mir-1290 hsa-mir-378h hsa-mir-145 hsa-mir-450b hsa-mir-659 hsa-mir-1909 hsa-mir-10a hsa-mir-27a hsa-mir-574 hsa-mir-488 hsa-mir-107 hsa-mir-520g hsa-mir-34b hsa-mir-25
hsa-mir-378f hsa-mir-383 hsa-mir-300 hsa-mir-205 hsa-mir-647 hsa-mir-483 hsa-mir-431 hsa-mir-1181 hsa-mir-619 hsa-mir-519c hsa-mir-1322 hsa-mir-662 hsa-mir-99a hsa-mir-1296 hsa-mir-363 hsa-mir-1305 hsa-mir-616 hsa-mir-598 hsa-mir-1236 hsa-mir-425 hsa-mir-181d hsa-mir-658 hsa-mir-487a hsa-mir-141 hsa-mir-198
hsa-mir-99b hsa-mir-522 hsa-mir-208b hsa-mir-130a hsa-mir-147b hsa-mir-885 hsa-mir-527 hsa-mir-584 hsa-mir-323b hsa-mir-151a hsa-mir-542 hsa-mir-489 hsa-mir-335 hsa-mir-518e hsa-mir-136

microRNA set: Diabetes mellitus type 2
